aprotinin pharmacodynamics pathway
Rattus norvegicus, Rat Genome Database Pathway Ontology annotations

The pathway of aprotinin-target interaction and of the biochemical or physiological responses to drug. Aprotinin is a serine protease inhibitor of trypsin, chymotrypsin and others. Genetic variations can cause differences in the response of the organism to the drug.

Identifier: PW:0002223
Parent terms: is a aprotinin drug pathway
Evidence codes: ISO sequence orthology

Genes annotated directly: ISO from SMPDB (20):
F12 F13b Plat F8 Klkb1 Fgg F3 F2 Col1a1 F9 Vkorc1 F7 Plg Fgb F13a1 Ggcx F11 F10 F5 Fga
